microRNA: miR-335
Species: Homo sapiens
Database: miRecords validated targets

Validated targets (3):
- MERTK (MER proto-oncogene, tyrosine kinase): PMID 18185580
- PTPRN2 (protein tyrosine phosphatase receptor type N2): PMID 18185580
- SOX4 (SRY-box transcription factor 4): PMID 18185580
